Organism: Xenopus tropicalis
Source: Alliance of Genome Resources disease annotations
Evidence codes: IEA electronic annotation

Associated genes (2):
- dnajc6 (DnaJ heat shock protein family (Hsp40) member C6): implicated via orthology, IEA based on DNAJC6 (Hsa), aux (Dme)
- gak (cyclin G associated kinase): implicated via orthology, IEA based on aux (Dme)

Disease: Parkinson's disease 19A
An early-onset Parkinson's diseas that has material basis in homozygous mutation in the DNAJC6 gene on chromosome 1p31.
Identifier: DOID:0060891
Synonyms: juvenile onset Parkinson's disease 19A; juvenile onset Parkinson disease 19A; PARK19A; Parkinson's disease 19, juvenile-onset; Parkinson disease 19, juvenile-onset
Parent terms: is a autosomal recessive disease; is a early-onset Parkinson's disease
